Organism: Schizosaccharomyces pombe
Source: PomBase single-locus phenotype annotations

Genes whose perturbation gives this phenotype (2):
- ccr4 (CCR4-Not complex subunit Ccr4): ccr4delta (deletion, Western blot assay) PMID:39761853
- caf1 (CCR4-NOT core DEDD family RNase subunit Caf1): caf1-D53A,E55A (amino_acid_mutation, Not assayed or wild type, Western blot assay) PMID:39761853; caf1delta (deletion, Western blot assay) PMID:39761853

Phenotype: normal protein level during cellular response to replete zinc
A cell phenotype observed in the vegetative growth phase of the life cycle in which the amount of protein measured in a cell during a cellular response to replete levels of zinc ion is normal (i.e. indistinguishable from wild type). Total protein levels or a specific protein may be affected.
Identifier: FYPO:0008441
Parent terms: is a normal protein level during vegetative growth
